Organism: Danio rerio
Source: FishEnrichr library Phenotype GeneRIF Predicted zscore
Set type: genes predicted for the term from their co-expression with genes already linked to it

Genes (66):
egfra hmox1a foxc1b vegfaa mvp egr1 gdnfa mmp14a ccl25b fn1b ihhb cyp1c1 tgfb1a ntn5 jdp2b twist1a tp63 mmp2 cxcl18b itgb3a ltbp3 il6st scube1 bag3 tnfrsf1a
calcrla rasl11b casp8 egf enpp2 upk3b pkd2 mespbb entpd5a ctsk fosl2 p4ha2 mgp twist3 timp2a klf4 gna12a ccdc80 ccn2a mmp14b creb3l2 sparc efemp2a mul2 sema3d
fhl1b cbfb ptges aqp3a fosab shhb urp1 shha stat6 rap1b itga6b cav1 pdgfrb dlx3b crispld2 spry4

Set: proximal convoluted tubule development
